microRNA set: Pcdh7
Species: Mus musculus
Database: miEAA, miRTarBase mature

microRNAs (2):
mmu-miR-181a-5p, mmu-miR-9-5p
